# medium-chain fatty acid catabolic process

Organism: Saccharomyces cerevisiae S288C
Source: Gene Ontology annotations
Aspect: biological process
Evidence codes: IBA biological aspect of ancestor; IEA electronic annotation; IMP mutant phenotype

The chemical reactions and pathways resulting in the breakdown of a medium-chain fatty acid. A medium-chain fatty acid has an aliphatic tail containing 6 to 12 carbons.

Genes annotated directly (3):
- EEB1 (medium-chain fatty acid ethyl ester synthase/esterase): involved in, IMP PMID:16361250; IBA; IEA
- EHT1 (medium-chain fatty acid ethyl ester synthase/esterase): involved in, IMP PMID:16361250; IBA; IEA
- MGL2 (putative carboxylic ester hydrolase): involved in, IBA

Identifier: GO:0051793
Synonyms: medium chain fatty acid catabolic process; medium chain fatty acid catabolism; medium-chain fatty acid breakdown; medium-chain fatty acid catabolism; medium-chain fatty acid degradation
Parent terms: is a fatty acid catabolic process; is a medium-chain fatty acid metabolic process
